# extracellular matrix protein binding

Organism: Danio rerio
Source: Gene Ontology annotations
Aspect: molecular function
Evidence codes: IBA biological aspect of ancestor

Binding to a protein that is part of an extracellular matrix.

Genes annotated directly (2):
- cd248a (CD248 molecule, endosialin a): enables, IBA
- cd248b (CD248 molecule, endosialin b): enables, IBA

Identifier: GO:1990430
Parent terms: is a protein binding
